Organism: Homo sapiens
Source: Harmonizome dataset GeneRIF Biological Term Annotations
Set type: biological term
Association: gene-biological term associations from literature-supported statements describing functions of genes
Measurement: association by literature curation

Genes (10):
- GLTP (glycolipid transfer protein)
- GLTPP1 (glycolipid transfer protein pseudogene 1)
- H1-7 (H1.7 linker histone)
- HNRNPL (heterogeneous nuclear ribonucleoprotein L)
- OXCT1 (3-oxoacid CoA-transferase 1)
- RBM15 (RNA binding motif protein 15)
- RBM15B (RNA binding motif protein 15B)
- SLC25A2 (solute carrier family 25 member 2)
- SPA17P1 (sperm autoantigenic protein 17 pseudogene 1)
- TFEB (transcription factor EB)

Set: intronless
